Organism: Homo sapiens
Source: Enrichr library PheWeb 2019
Set type: genes mapped to variants associated with a trait
Resource: http://pheweb.sph.umich.edu/

Genes (25):
- KCND2 (potassium voltage-gated channel subfamily D member 2)
- SH3BGRL (SH3 domain binding glutamate rich protein like)
- FGF9 (fibroblast growth factor 9)
- VWA3B (von Willebrand factor A domain containing 3B)
- COL4A1 (collagen type IV alpha 1 chain)
- GJB1 (gap junction protein beta 1)
- RUNX1 (RUNX family transcription factor 1)
- EPB41L4A (erythrocyte membrane protein band 4.1 like 4A)
- MOBP (myelin associated oligodendrocyte basic protein)
- PABPC5 (poly(A) binding protein cytoplasmic 5)
- GALC (galactosylceramidase)
- KCNMB2 (potassium calcium-activated channel subfamily M regulatory beta subunit 2)
- NSUN7 (NOP2/Sun RNA methyltransferase family member 7)
- FBXL7 (F-box and leucine rich repeat protein 7)
- DOK5 (docking protein 5)
- HMCN2 (hemicentin 2)
- SLC24A3 (solute carrier family 24 member 3)
- HNRNPAB (heterogeneous nuclear ribonucleoprotein A/B)
- SERBP1 (SERPINE1 mRNA binding protein 1)
- LYPLAL1 (lysophospholipase like 1)
- FMOD (fibromodulin)
- SOX2 (SRY-box transcription factor 2)
- ROBO2 (roundabout guidance receptor 2)
- FERMT1 (FERM domain containing kindlin 1)
- KIF20B (kinesin family member 20B)

Set: Malignant neoplasm of bladder
